Organism: Dictyostelium discoideum
Source: Gene Ontology annotations
Aspect: biological process
Evidence codes: IBA biological aspect of ancestor; ISS sequence or structural similarity

Genes annotated directly (2):
- DDB_G0289547 (RNA recognition motif-containing protein RRM): involved in, IBA
- sf3a2 (U1-type zinc finger-containing protein): involved in, ISS; IBA

GO term: U2-type prespliceosome assembly
The aggregation, arrangement and bonding together of a set of components to form an U2-type prespliceosome.
Identifier: GO:1903241
Synonyms: major prespliceosome assembly; major prespliceosome formation; U2-type prespliceosome formation
Parent terms: is a spliceosomal complex assembly
